Disease: retinal dystrophy with leukodystrophy
Species: Xenopus tropicalis
Database: Alliance of Genome Resources disease annotations
Description: A peroxisomal disease that is characterized by a peroxisomal enzyme deficiency caused by impaired very long chain fatty acid (VLCFA) metabolism and that has material basis in homozygous mutation in the ACBD5 gene on chromosome 10p12.
Identifier: DOID:0080946
Synonyms: ACBD5 deficiency; RDLKD
Parent terms: is a autosomal recessive disease; is a leukodystrophy; is a retinal disease; is a peroxisomal disease
Evidence codes: IEA electronic annotation

Associated genes (1):
- acbd5 (acyl-CoA binding domain containing 5): implicated via orthology, IEA based on ACBD5 (Hsa), Acbd5 (Mmu)
